# PMC10154691-Table2.xlsx-Table 2B-Table 2B Significantly Differentially Expressed AR Target Genes Fold Change Log2 1 And FDR-corrected P-Value 0 05 AR

Organism: Homo sapiens
Source: Enrichr library Rummagene transcription factors
Set type: gene sets mined from supplementary tables of open-access papers
Resource: https://rummagene.com/

Genes (364):
ABCC4, ABHD12, ABHD2, ACP3, ACSM1, ADCY1, ADRB2, ALDH1A3, AMIGO1, AMOTL1, AP1G1, AQP7, AQP7B, AQP7P3, AR, ARHGAP6, ARHGEF12, ARMC1, ASB7, ATP11A, ATP11B, ATPAF1, B3GNT5, BACH2, BARX2,
BCL10, BCL11B, BCL7A, BECN1, BIRC3, BMPER, C2CD3, CAB39L, CACHD1, CASD1, CASP2, CASZ1, CCNT1, CD82, CDC14B, CDC14C, CDH1, CEBPA, CEBPD, CERT1, CGNL1, CHN2, CHRM3, CLGN, CLIC4,
CLSTN2, CNNM2, CNTNAP2, COL14A1, COL2A1, CORO2A, CREB3, CREB3L1, CREBL2, CROT, CSNK1A1, CTBP2, CTDSPL, CTF1, CTTNBP2NL, CUX2, CYB561D1, CYRIA, DAP, DARS2, DCBLD2, DCC, DDAH1, DDX4, DENND1B,
DGKB, DHCR24, DHFR, DHFR2, DHX8, DISP1, DMXL1, DNAH8, DNAJB12, DNAL1, DNASE2B, DUSP16, EDARADD, EDC3, EEFSEC, EGFR, EHF, EIF4G2, EIF4H, ENPP4, ENPP5, ERAP1, ERC1, ETV1, EXT2,
FAM107B, FAM120C, FAM50B, FBN1, FBN2, FBXO32, FBXO4, FBXO43, FES, FGD6, FHDC1, FOXA1, FOXN3, FOXO3, FOXP4, FRMD3, FRMD8, FRMD8P1, FRMPD2, FRMPD2B, FSTL1, FURIN, GAB1, GALK2, GATAD2A,
GBA1, GBE1, GCNT2, GDF15, GLB1L, GNA12, GNAZ, GNG12, GNPTAB, GOLPH3, GOLPH3L, GPC6, GPD1L, GPR173, GPRC5B, GRHL2, GRHL3, GSK3B, GULP1, H2AJ, H4C1, H4C11, H4C12, H4C13, H4C14,
H4C15, H4C16, H4C2, H4C3, H4C4, H4C5, H4C6, H4C8, H4C9, HDAC9, HECTD1, HK1, HMGCS2, HSDL2, HSF2BP, HYCC1, ICMT, IFT80, INPP5A, ITGA9, JAG1, JMJD1C, KCNAB1, KCNJ12, KCNJ18,
KCNMA1, KCNN2, KCTD16, KITLG, KLK1, KLK15, LAMP3, LAT2, LATS2, LBH, LBR, LIFR, LIMD1, LITAF, LRBA, LRIG1, LRP11, LRRC8A, LY6K, MAN1A1, MAOA, MAP7D1, MAPK6, MBOAT2, MCM2,
MIA3, MICAL2, MICALL1, MITF, MKRN3, MLH1, MRTFB, MTFR1, MTMR12, MTUS1, MYBPC1, NAALADL2, NCALD, NCAPG2, NDE1, NEBL, NEDD4L, NET1, NFE2L3, NHEJ1, NIN, NKX3-1, NPAS3, NR5A2, NRG3,
NTRK2, ODC1, OSBP, OXCT1, PAFAH1B2, PAG1, PALM2AKAP2, PAPPA2, PAQR9, PARP11, PCDHGC3, PDE3A, PDE4B, PDGFRA, PEX5L, PFKFB2, PIGK, PIGV, PITPNB, PLAT, PLCXD2, PLEKHA6, PLXNA4, PNPLA8, PNPO,
POLR1A, POU2F3, PPM1E, PPP1CB, PPP3CA, PRKAR2B, PTGIS, PWWP2A, PYGB, RAB27A, RAB30, RAB3D, RAI2, RALYL, RASSF3, RASSF5, RBM18, REEP3, RGP1, RHOU, RNF144A, ROR1, RPA2, RPS6KB1, RRM2B,
SCARB2, SCNN1B, SEC22C, SEC61A1, SEL1L, SEMA3C, SEMA3E, SENP1, SERINC5, SETD1A, SHOC2, SIPA1L3, SLC16A6, SLC25A44, SLC26A2, SLC2A10, SLC2A12, SLC33A1, SLC35A4, SLC36A1, SLC39A10, SLC39A11, SLC4A4, SLC9A7, SLIT3,
SMPDL3B, SOS2, SP2, SPOCK1, SPON1, SPON2, SPSB1, SPTBN1, SRFBP1, ST3GAL1, ST6GALNAC3, ST7, STAG2, STEAP2, STEAP4, STK38L, STK39, STON2, STX3, STXBP5, STXBP5L, SUSD1, TAF2, TBC1D14, TBCEL,
TBX3, TCF12, TERF2, TFCP2L1, TFDP2, THRAP3, THRB, THSD7A, THUMPD3, TMC7, TMCC3, TMCO1, TMEM184A, TP53INP1, TRIM2, TRIM62, TRIM71, TSPAN13, TTC21B, TTYH3, TUBD1, TXNDC5, USP54, VANGL1, VAV3,
VGLL4, WNT2B, WNT5A, WWTR1, XPO4, YTHDF2, YWHAZ, ZBTB1, ZBTB12, ZBTB37, ZFP91, ZHX2, ZMYM4, ZNF704

Study: PMC10154691
